# activation of cysteine-type endopeptidase activity involved in apoptotic signaling pathway (GO:0097296)

Organism: Homo sapiens
Source: miEAA, GO Annotations indirect mature

microRNAs (14):
- hsa-miR-548as-3p
- hsa-miR-195-5p
- hsa-miR-125b-5p
- hsa-miR-101-3p
- hsa-miR-375-3p
- hsa-miR-204-5p
- hsa-miR-16-5p
- hsa-miR-125a-5p
- hsa-miR-216a-5p
- hsa-miR-5692a
- hsa-miR-335-5p
- hsa-miR-8485
- hsa-miR-568
- hsa-miR-135a-5p
